Disease: Paget disease of bone 3
Species: Rattus norvegicus
Database: Rat Genome Database disease ontology annotations
Description: A Paget's disease of bone that has material basis in heterozygous mutation in the SQSTM1 gene on chromosome 5q35.
Identifier: DOID:0081366
Synonyms: Paget's disease of bone 3; PDB3
Parent terms: is a autosomal dominant disease; is a Paget disease of bone
Evidence codes: ISO sequence orthology

Genes annotated directly (1):
- Sqstm1 (sequestosome 1): ISO from OMIM; ISO from ClinVar PMID:11473345
